ESRRA (estrogen related receptor alpha)
Homo sapiens, ChEA3 tissue library, adipose

Content: genes co-expressed with the factor in samples of this tissue

Co-expressed genes (300):
ECSIT, MCRIP2, SLC25A1, STK32C, DDX49, PCYT2, ACY1, FRMD8, ZBTB42, HACL2, SIL1, CLPB, RAC3, ISOC2, MTFP1, JMJD4, ARMC6, MRM3, APRT, KCNK7, GCAT, VPS37D, RP11-573D15.1, RRP9, ZNF672,
UQCRFS1P1, DNAJA3, ACADS, SLC2A6, TIMM13, NECAB3, ADISSP, TST, RPS2P32, RP11-234B24.6, SARS2, NR2F6, POLD2, MRPS16, GAMT, TALDO1, YARS2, ADRM1, ENDOG, EXOSC4, ALAS1, DDX28, PYCR3, NR1H3, UFSP1,
SCO2, COQ9, TIMM44, LGALS12, MKNK2, PWWP2B, FNDC4, EIPR1, ACSF2, HYAL3, CCDC85B, NCLN, MVK, TARBP2, MON1A, CYC1, SLC66A2, ECE2, TWF2, COX10, TRAP1, DUS2, PHB1, C1QBP, NSDHL,
RXRG, ANKRD9, MRPL37, TMED1, FASTKD4, XPNPEP1, IZUMO4, DEAF1, EBP, TPGS1, APEH, RP5-994D16.12, SLC25A11, ABHD8, SCAP, UQCRC1, CASTOR1, AQP11, HPS6, SPHK2, BORCS6, FAM151A, POMGNT1, OPLAH, FCRLB,
CTC-260F20.3, RAB40C, C1orf53, NDUFV1, TTLL12, DOLK, FPGS, CIAO3, CAMK1, ALDOA, MPC2, TLCD1, POLR1E, MPST, RP11-500M8.7, COPE, OGFR, SELENOO, ANKRD13B, PNPO, LETM1, TAF6L, TMEM53, C8orf82, SLC25A22,
EIF4A1P4, DPP3, GLYCTK, SNTA1, SHBG, POR, FNDC11, AOC2, ABHD14A, KLHL10, CITED1, DUS3L, ZNF787, HACD1, TTC38, ATG4D, TMEM223, ZNF837, GRPEL1, NAPRT, THEM6, BSCL2, ACAT2, RPUSD1, ST6GALNAC4,
LSM4, DOLPP1, HOXB6, MMAB, RPP25L, HSPA8P8, SLC61A1, VPS25, MPDU1, SMPD2, CDK5, GAS2L2, LARS2, TIMM22, FASTKD5, UROS, MARS2, PKD2L1, RP11-278L15.6, COA4, PRSS50, RCC1L, MRPS12, COA3, ATP5F1AP2,
ASS1, ZMAT5, TUFM, ANKRD24, PSMC4, PEX10, PDF, TMEM101, RTL9, JMJD7, CIAPIN1, ASL, ACAD8, LONP1, MRPS18A, AC007325.4, PCCB, ALG12, PLCD1, ITIH1, EEF1GP1, AFG3L2, ATP5MF-PTCD1, RNF40, SLC66A1,
FBXO46, TXNRD2, ZNHIT2, TMX2, ACOT8, LETM1P2, GUCD1, APOC1P1, IMPDH1, NUDT16L1, GLRX2, FAHD1, MRPL44, PARS2, PTGES2, PDSS1, AC129492.1, BCAT2, MRPS11, LRRC47, DDIT4L, KLHL25, KLHDC8B, ANTKMT, TMIGD2,
ADCK5, RP11-889L3.4, MRPL4, TSFM, EI24, BRMS1, TMEM161A, EARS2, SNAP47, USP5, FDXR, TBL3, NRL, PRADC1, ACSS2, TIGD5, ZNHIT1, STARD7, PDE1B, TIMM8B, CCDC134, FLVCR2, TMEM141, TOMM5, PSMD3,
SNPH, MIEF1, WDR77, COMMD5, LYPLA2, C1orf50, CIDECP1, GSTZ1, FARSA, KLHL18, VAX2, TSSC4, AP3B2, TSEN34, SDHB, AP1B1, CLUH, CABP7, THAP11, AGT, CCDC167, RPUSD2, PGP, DESI1, SLC25A15,
MUL1, ATAD3A, GCDH, PIAS4, UGT1A4, RP11-651P23.4, CDC34, SCAMP5, C14orf180, SCAND1, ALDH3B2, DGCR6L, SLC25A52, LRRC45, HMOX2, STAR, ATP6V0B, MRAP, BOP1, MAPK12, DNAJC5, VPS18, PRELID1P1, RHBDD3, TBC1D10A
